Organism: Homo sapiens
Source: miEAA, NPInter precursor

microRNAs (2):
hsa-mir-107, hsa-mir-6838

microRNA set: IL21R
